# meiosis I cell cycle process

Organism: Arabidopsis thaliana
Source: Gene Ontology annotations
Aspect: biological process
Evidence codes: IEA electronic annotation

A process that contributes to the first meiotic division. The first meiotic division is the reductive division resulting in the separation of homologous chromosome pairs.

Genes annotated directly (1):
- ATM (Serine/Threonine-kinase ATM-like protein): involved in, IEA

Further genes annotated to more specific terms (71):
AHP2 ASY1 ASY2 ASY3 AT1G12790 AT1G20720 AT1G20750 AT1G33500 AT1G48360 AT1G60460 AT1G78790 AT2G33640 AT2G33793 AT3G28370 AT3G60310 AT3G63480 AT4G14970 AT4G18490 AT4G24710 AT4G29560 AT5G23610 AT5G39770 AT5G50930 AT5G65740 ATMND1
ATSPO11-1 AtSPO22 AXR1 DFO DMC1 EMB25 EME1A EME1B HEI10 MLH3 MPS1 MRE11 MSH4 MSH5 MUS81 NBS1 PHS1 PPX1 PPX2 PRD1 PRD3 RAD51 RAD51C RAD51D RAD54
RBR1 RCK RFC1 RHL2 RMI1 RPA1A SCC3 SDS SHOC1 SPO11-2 SUN1 SUN2 SWI1 SYN1 TOP3A TOPII UVH1 UVI4-LIKE XRCC2 ZYP1a ZYP1b

Identifier: GO:0061982
Synonyms: first meiotic cell division
Parent terms: is a meiotic cell cycle process
Child terms with annotated genes: meiotic DNA recombinase assembly (1); meiotic strand invasion (1); meiotic mismatch repair (2); resolution of meiotic recombination intermediates (16); meiosis I (70); meiotic DNA double-strand break formation (9)
